skn-1 (BZIP domain-containing protein;Protein skinhead-1) (part 5 of 6)
Caenorhabditis elegans, TF2DNA, genes with a predicted binding site upstream

Predicted targets, continued:
skr-19, skr-2, skr-20, skr-21, skr-3, skr-4, skr-5, skr-6, skr-7, skr-8, skr-9, slc-17.1, slc-17.2, slc-17.3, slc-17.4, slc-17.5, slc-17.8, slc-17.9, slc-25A18.1, slc-25A18.2, slc-25A26, slc-25A29, slc-25A32, slc-25A37, slc-25A42,
slc-25A46, slc-25A51, slc-30A5, slc-30A9, slc-36.1, slc-36.2, slc-36.4, slc-36.5, slc-46A, slc-5A12, slc-9B.2, slcf-1, slcf-2, slcr-46.1, slcr-46.2, slcr-46.3, sld-2, sld-5, slfl-3, slfl-5, slmp-1, slo-1, slo-2, slr-2, slrp-1,
slt-1, sluh-7, slx-1, sly-1, sma-1, sma-10, sma-3, sma-4, sma-5, sma-6, sma-9, smc-3, smc-4, smc-5, smc-6, smcl-1, smf-1, smf-3, smg-1, smg-2, smg-3, smg-5, smg-6, smg-7, smg-8,
smgl-1, smgl-2, smi-1, smim-14, smk-1, smn-1, smo-1, smoc-1, smp-1, smp-2, smr-1, smrc-1, smrn-1, sms-1, sms-2, sms-3, sms-5, smu-1, smu-2, smut-1, smvt-1, smz-1, smz-2, sna-1, sna-2,
sna-3, snai-1, snap-1, snap-29, snb-2, snb-5, snb-6, snb-7, snet-1, snf-1, snf-10, snf-11, snf-12, snf-2, snf-3, snf-5, snf-6, snf-7, snf-8, snf-9, snfc-5, sng-1, snpc-1.1, snpc-1.2, snpc-1.3,
snpc-1.4, snpc-3.1, snpc-4, snpn-1, snr-1, snr-3, snr-4, snr-5, snr-6, snr-7, snrp-27, snrp-3, snrp-40.2, snt-1, snt-2, snt-3, snt-4, snt-5, snt-6, snt-7, snu-13, snu-23, snu-66, snx-1, snx-13,
snx-17, snx-27, snx-6, soap-1, soc-1, soc-2, soc-3, sod-2, sod-3, sod-5, sodh-2, soem-1, sol-1, sol-2, somi-1, sop-2, sop-3, sor-1, sor-3, sorb-1, sorf-1, sorf-2, sos-1, sox-2, sox-4,
spas-1, spat-1, spat-2, spat-3, spc-1, spc-2, spch-2, spch-3, spcs-1, spcs-3, spd-2, spd-3, spd-5, spdl-1, spds-1, spe-10, spe-11, spe-12, spe-15, spe-17, spe-18, spe-19, spe-21, spe-29, spe-36,
spe-38, spe-39, spe-4, spe-42, spe-43, spe-44, spe-45, spe-46, spe-47, spe-48, spe-49, spe-5, spe-51, spe-55, spe-57, spe-58, spe-6, spe-8, spe-9, spex-1, spex-2, spex-3, spg-20, spg-7, spgt-1,
sphr-1, spi-1, spi-4, spig-1, spig-10, spig-12, spig-14, spig-15, spig-16, spig-17, spig-18, spig-20, spig-3, spig-4, spig-5, spig-6, spig-7, spig-9, spin-1, spin-2, spin-3, spin-4, spk-1, spl-1, spl-2,
spl-3, spn-4, spo-11, spon-1, spot-1, spp-1, spp-10, spp-11, spp-12, spp-13, spp-14, spp-15, spp-16, spp-17, spp-18, spp-19, spp-2, spp-23, spp-24, spp-25, spp-29, spp-3, spp-30, spp-31, spp-4,
spp-5, spp-6, spp-8, spr-1, spr-2, spr-3, sprr-1, sprr-2, spsb-1, spsb-2, spsp-1, spt-16, spt-4, spt-5, sptf-1, sptf-2, sptf-3, sptl-2, sptl-3, spv-1, sqd-1, sql-1, sqr-1, sqrd-1, sqst-1,
sqst-3, sqst-4, sqt-1, sqt-2, sqv-1, sqv-2, sqv-3, sqv-4, sqv-5, sqv-6, sqv-7, sqv-8, sra-1, sra-10, sra-11, sra-12, sra-13, sra-14, sra-17, sra-18, sra-2, sra-20, sra-22, sra-23, sra-24,
sra-25, sra-26, sra-27, sra-3, sra-30, sra-31, sra-32, sra-33, sra-34, sra-35, sra-36, sra-37, sra-38, sra-39, sra-4, sra-7, sra-8, sra-9, srab-11, srab-12, srab-13, srab-14, srab-16, srab-17, srab-18,
srab-20, srab-21, srab-22, srab-23, srab-24, srab-25, srab-26, srab-4, srab-6, srab-7, srab-8, srap-1, srb-1, srb-11, srb-13, srb-15, srb-17, srb-18, srb-2, srb-3, srb-5, srb-6, srb-7, srb-8, srb-9,
srbc-1, srbc-12, srbc-13, srbc-15, srbc-17, srbc-18, srbc-2, srbc-20, srbc-21, srbc-22, srbc-23, srbc-24, srbc-26, srbc-29, srbc-3, srbc-32, srbc-33, srbc-34, srbc-37, srbc-38, srbc-39, srbc-40, srbc-42, srbc-43, srbc-44,
srbc-45, srbc-48, srbc-49, srbc-5, srbc-51, srbc-54, srbc-55, srbc-56, srbc-57, srbc-58, srbc-59, srbc-6, srbc-60, srbc-61, srbc-62, srbc-63, srbc-64, srbc-66, srbc-67, srbc-70, srbc-75, srbc-78, srbc-8, srbc-81, srbc-82,
srbc-83, srbc-84, srbc-9, srd-10, srd-12, srd-13, srd-15, srd-16, srd-17, srd-18, srd-19, srd-2, srd-20, srd-21, srd-23, srd-25, srd-26, srd-27, srd-28, srd-29, srd-3, srd-30, srd-31, srd-32, srd-33,
srd-34, srd-35, srd-36, srd-38, srd-39, srd-4, srd-40, srd-41, srd-42, srd-44, srd-45, srd-46, srd-48, srd-49, srd-5, srd-50, srd-51, srd-53, srd-54, srd-55, srd-56, srd-58, srd-59, srd-60, srd-61,
srd-63, srd-66, srd-67, srd-68, srd-69, srd-7, srd-70, srd-73, srd-74, srd-75, srd-8, srd-9, srdf-2.1, srdf-2.2, srdf-3, srdh-1, sre-1, sre-11, sre-12, sre-14, sre-16, sre-19, sre-2, sre-22, sre-23,
sre-24, sre-26, sre-27, sre-28, sre-29, sre-3, sre-30, sre-31, sre-32, sre-33, sre-34, sre-35, sre-36, sre-37, sre-38, sre-39, sre-4, sre-40, sre-41, sre-42, sre-43, sre-47, sre-48, sre-49, sre-5,
sre-51, sre-52, sre-53, sre-54, sre-55, sre-56, sre-7, sre-8, srf-2, srf-3, srf-5, srfb-1, srg-1, srg-11, srg-13, srg-14, srg-17, srg-19, srg-20, srg-22, srg-23, srg-24, srg-25, srg-26, srg-27,
srg-28, srg-29, srg-3, srg-30, srg-31, srg-32, srg-33, srg-34, srg-36, srg-38, srg-39, srg-40, srg-41, srg-44, srg-45, srg-46, srg-47, srg-48, srg-50, srg-51, srg-53, srg-54, srg-55, srg-56, srg-57,
srg-58, srg-60, srg-61, srg-62, srg-64, srg-65, srg-66, srg-69, srg-7, srg-8, srg-9, srh-1, srh-10, srh-100, srh-104, srh-105, srh-109, srh-11, srh-111, srh-113, srh-115, srh-119, srh-120, srh-122, srh-123,
srh-125, srh-127, srh-128, srh-130, srh-132, srh-133, srh-134, srh-135, srh-136, srh-137, srh-138, srh-139, srh-140, srh-141, srh-142, srh-145, srh-147, srh-148, srh-149, srh-15, srh-154, srh-159, srh-16, srh-165, srh-166,
srh-167, srh-17, srh-170, srh-171, srh-172, srh-174, srh-178, srh-179, srh-18, srh-180, srh-182, srh-183, srh-184, srh-185, srh-186, srh-190, srh-192, srh-193, srh-194, srh-195, srh-199, srh-2, srh-20, srh-200, srh-201,
srh-203, srh-204, srh-208, srh-209, srh-21, srh-210, srh-211, srh-212, srh-213, srh-214, srh-215, srh-216, srh-217, srh-218, srh-219, srh-22, srh-222, srh-223, srh-228, srh-229, srh-23, srh-233, srh-234, srh-235, srh-237,
srh-24, srh-240, srh-243, srh-244, srh-247, srh-248, srh-25, srh-250, srh-252, srh-255, srh-257, srh-258, srh-261, srh-264, srh-265, srh-266, srh-268, srh-27, srh-270, srh-272, srh-274, srh-275, srh-276, srh-277, srh-278,
srh-279, srh-28, srh-281, srh-282, srh-283, srh-284, srh-287, srh-289, srh-290, srh-291, srh-293, srh-296, srh-297, srh-298, srh-299, srh-3, srh-30, srh-300, srh-301, srh-303, srh-305, srh-31, srh-32, srh-33, srh-34,
srh-35, srh-37, srh-38, srh-4, srh-40, srh-41, srh-42, srh-44, srh-45, srh-46, srh-47, srh-48, srh-49, srh-5, srh-50, srh-51, srh-52, srh-55, srh-57, srh-59, srh-60, srh-62, srh-63, srh-67, srh-68,
srh-69, srh-7, srh-70, srh-71, srh-72, srh-73, srh-74, srh-75, srh-76, srh-77, srh-78, srh-79, srh-8, srh-80, srh-82, srh-83, srh-88, srh-89, srh-92, srh-95, srh-97, srh-98, srh-99, sri-11, sri-12,
sri-13, sri-14, sri-15, sri-17, sri-18, sri-19, sri-2, sri-20, sri-21, sri-24, sri-25, sri-26, sri-27, sri-29, sri-30, sri-31, sri-32, sri-33, sri-36, sri-37, sri-38, sri-4, sri-42, sri-43, sri-45,
sri-46, sri-47, sri-48, sri-5, sri-50, sri-51, sri-53, sri-54, sri-6, sri-60, sri-63, sri-66, sri-67, sri-69, sri-7, sri-70, sri-71, sri-74, sri-78, sri-9, srj-1, srj-10, srj-11, srj-13, srj-14,
srj-16, srj-18, srj-19, srj-20, srj-22, srj-23, srj-24, srj-25, srj-26, srj-27, srj-29, srj-32, srj-37, srj-38, srj-39, srj-40, srj-44, srj-49, srj-5, srj-50, srj-54, srj-6, srj-8, srj-9, srlf-1,
srlf-10, srlf-11, srlf-14, srlf-15, srlf-16, srlf-17, srlf-18, srlf-19, srlf-2, srlf-24, srlf-26, srlf-27, srlf-28, srlf-29, srlf-3, srlf-30, srlf-32, srlf-34, srlf-35, srlf-36, srlf-37, srlf-4, srlf-6, srlf-7, srlf-9,
srm-1, srm-2, srm-3, srm-4, srm-5, srm-6, srn-1, sro-1, srp-1, srp-2, srp-3, srp-5, srp-7, srpa-72, srr-1, srr-10, srr-2, srr-4, srr-5, srr-6, srr-7, srr-8, srrt-1, srsx-1, srsx-10,
srsx-11, srsx-12, srsx-14, srsx-15, srsx-16, srsx-17, srsx-18, srsx-2, srsx-21, srsx-22, srsx-24, srsx-25, srsx-27, srsx-28, srsx-29, srsx-3, srsx-30, srsx-31, srsx-32, srsx-33, srsx-34, srsx-35, srsx-36, srsx-37, srsx-38,
srsx-39, srsx-40, srsx-5, srsx-6, srsy-1, srsy-2, srt-12, srt-13, srt-14, srt-15, srt-16, srt-17, srt-18, srt-20, srt-22, srt-23, srt-24, srt-25, srt-26, srt-27, srt-28, srt-29, srt-3, srt-31, srt-32,
srt-36, srt-37, srt-38, srt-39, srt-40, srt-41, srt-42, srt-43, srt-44, srt-45, srt-48, srt-5, srt-50, srt-54, srt-56, srt-59, srt-61, srt-62, srt-63, srt-64, srt-65, srt-68, srt-69, srt-7, srt-70,
srt-71, srt-72, srt-73, srt-74, srtx-1, sru-1, sru-11, sru-12, sru-13, sru-15, sru-16, sru-17, sru-18, sru-19, sru-2, sru-20, sru-21, sru-22, sru-23, sru-24, sru-26, sru-27, sru-28, sru-29, sru-3,
sru-30, sru-31, sru-33, sru-35, sru-36, sru-37, sru-38, sru-39, sru-4, sru-40, sru-42, sru-44, sru-45, sru-47, sru-48, sru-6, sru-7, sru-9, srv-1, srv-10, srv-12, srv-13, srv-15, srv-16, srv-17,
srv-19, srv-2, srv-24, srv-25, srv-26, srv-28, srv-29, srv-3, srv-30, srv-31, srv-4, srv-5, srv-6, srv-7, srv-8, srv-9, srw-1, srw-10, srw-100, srw-101, srw-102, srw-103, srw-107, srw-108, srw-11,
srw-111, srw-112, srw-113, srw-117, srw-118, srw-119, srw-12, srw-120, srw-122, srw-123, srw-124, srw-127, srw-129, srw-13, srw-130, srw-132, srw-133, srw-134, srw-136, srw-138, srw-14, srw-140, srw-141, srw-142, srw-143,
srw-144, srw-145, srw-15, srw-16, srw-17, srw-2, srw-20, srw-21, srw-22, srw-23, srw-24, srw-29, srw-3, srw-31, srw-32, srw-33, srw-34, srw-35, srw-36, srw-38, srw-39, srw-4, srw-40, srw-41, srw-42,
srw-43, srw-44, srw-47, srw-48, srw-51, srw-53, srw-54, srw-55, srw-56, srw-57, srw-58, srw-59, srw-6, srw-62, srw-63, srw-65, srw-66, srw-67, srw-68, srw-69, srw-7, srw-71, srw-73, srw-75, srw-76,
srw-77, srw-79, srw-8, srw-82, srw-84, srw-85, srw-86, srw-87, srw-89, srw-90, srw-91, srw-94, srw-95, srw-99, srx-10, srx-102, srx-104, srx-105, srx-108, srx-110, srx-112, srx-113, srx-114, srx-116, srx-117,
srx-119, srx-120, srx-122, srx-125, srx-128, srx-129, srx-130, srx-131, srx-133, srx-134, srx-135, srx-136, srx-137, srx-14, srx-16, srx-17, srx-18, srx-2, srx-20, srx-21, srx-22, srx-23, srx-29, srx-31, srx-32,
srx-34, srx-35, srx-36, srx-38, srx-39, srx-4, srx-42, srx-43, srx-45, srx-46, srx-47, srx-48, srx-5, srx-53, srx-54, srx-55, srx-58, srx-6, srx-60, srx-62, srx-63, srx-64, srx-65, srx-66, srx-67,
srx-68, srx-7, srx-73, srx-74, srx-76, srx-77, srx-78, srx-80, srx-82, srx-84, srx-85, srx-86, srx-87, srx-88, srx-89, srx-9, srx-90, srx-92, srx-93, srx-95, srx-98, srxa-1, srxa-10, srxa-11, srxa-12,
srxa-13, srxa-14, srxa-15, srxa-16, srxa-18, srxa-19, srxa-2, srxa-4, srxa-5, srxa-6, srxa-7, srxa-8, srxa-9, srz-1, srz-10, srz-100, srz-102, srz-103, srz-104, srz-105, srz-11, srz-12, srz-13, srz-14, srz-15,
srz-16, srz-18, srz-19, srz-20, srz-23, srz-3, srz-31, srz-32, srz-37, srz-38, srz-4, srz-42, srz-43, srz-44, srz-47, srz-53, srz-54, srz-56, srz-6, srz-60, srz-61, srz-62, srz-63, srz-64, srz-66,
srz-67, srz-70, srz-72, srz-76, srz-78, srz-79, srz-8, srz-82, srz-85, srz-9, srz-90, srz-91, srz-95, srz-96, srz-99, ssb-1, sshk-1, ssl-1, ssna-1, ssp-10, ssp-11, ssp-16, ssp-19, ssp-28, ssp-31,
ssp-32, ssp-33, ssp-35, ssp-36, ssp-37, ssp-9, ssq-1, ssq-3, ssq-4, sss-2, sssh-1, sst-20, ssu-1, ssu-2, ssup-72, sta-1, sta-2, stam-1, stau-1, stdh-1, stdh-2, stdh-3, stg-1, stg-2, sth-1,
sti-1, stim-1, stip-1, stl-1, stn-1, stn-2, sto-6, str-1, str-10, str-101, str-102, str-103, str-106, str-108, str-109, str-111, str-112, str-113, str-114, str-115, str-116, str-118, str-119, str-12, str-120,
str-122, str-123, str-124, str-125, str-129, str-130, str-134, str-135, str-136, str-138, str-139, str-14, str-141, str-143, str-145, str-148, str-149, str-15, str-150, str-153, str-155, str-156, str-158, str-159, str-16,
str-160, str-161, str-162, str-163, str-165, str-166, str-168, str-169, str-170, str-171, str-172, str-173, str-174, str-177, str-178, str-180, str-181, str-182, str-183, str-185, str-187, str-19, str-190, str-193, str-196,
str-2, str-20, str-200, str-204, str-206, str-207, str-209, str-211, str-221, str-223, str-224, str-225, str-228, str-229, str-23, str-230, str-231, str-233, str-236, str-238, str-240, str-243, str-245, str-247, str-248,
str-25, str-250, str-252, str-253, str-256, str-258, str-260, str-261, str-263, str-27, str-3, str-30, str-31, str-32, str-37, str-38, str-40, str-41, str-43, str-44, str-45, str-46, str-47, str-48, str-5,
str-55, str-56, str-57, str-6, str-60, str-61, str-63, str-66, str-67, str-68, str-7, str-73, str-74, str-77, str-78, str-79, str-8, str-81, str-82, str-83, str-84, str-86, str-9, str-90, str-92,
str-93, str-97, str-99, strd-1, strm-1, strt-10, strt-7, stt-3, subs-4, suca-1, sucg-1, such-1, sucl-1, sucl-2, suco-1, suds-3, sue-1, suex-1, sul-1, sul-2, sul-3, sulp-3, sulp-4, sulp-5, sulp-6,
sulp-7, sulp-8, sumv-1, sumv-2, sup-1, sup-10, sup-17, sup-18, sup-36, sup-37, sup-9, sups-1, sur-2, sur-5, sur-6, sur-7, suro-1, sut-1, sut-2, sut-6, svct-1, svh-1, svh-11, swan-2, swd-2.1,
swip-10, swm-1, swp-1, sws-1, swsn-2.2, swsn-3, swsn-4, swsn-6, swsn-7, swsn-9, swt-1, swt-5, swt-6, syd-2, syd-9, syf-3, syg-1, syg-2, sygl-1, sym-1, sym-3, sym-4, syp-1, syp-2, syp-4,
syp-5, sysm-1, syx-16, syx-17, syx-18, syx-2, syx-3, syx-4, syx-6, szy-2, szy-20, szy-4, T01B10.5, T01B7.5, T01C1.4, T01C3.11, T01C3.2, T01C3.3, T01C4.8, T01C8.2, T01C8.3, T01D1.3, T01D1.7, T01D1.8, T01D3.3,
T01D3.6, T01G1.2, T01G1.4, T01G5.6, T01G5.7, T01G5.8, T01G6.1, T01G6.10, T01H3.2, T01H3.3, T02B11.4, T02B11.6, T02B11.8, T02B11.9, T02C1.1, T02C1.2, T02C5.1, T02E1.2, T02E1.6, T02E1.7, T02E1.8, T02E9.5, T02G5.14, T02G5.15, T02G5.7,
T02G6.1, T02G6.3, T02G6.4, T02G6.6, T02G6.7, T02H6.1, T02H6.10, T02H6.11, T02H6.3, T02H6.4, T02H6.5, T02H6.6, T02H6.7, T02H6.8, T02H6.9, T03D3.5, T03D8.6, T03E6.2, T03E6.9, T03F1.11, T03F1.6, T03F6.3, T03F6.4, T03F6.6, T03F6.7,
T03F6.9, T03F7.5, T03F7.6, T03F7.7, T03G11.10, T03G11.9, T03G6.1, T03G6.3, T04A11.1, T04A11.2, T04A11.4, T04A11.5, T04A6.1, T04A6.2, T04A6.3, T04A6.5, T04A8.13, T04A8.18, T04A8.7, T04A8.8, T04B2.3, T04B2.7, T04B8.1, T04C10.3, T04C12.1,
T04C12.11, T04C12.7, T04C12.8, T04C12.9, T04C9.1, T04C9.2, T04C9.3, T04D1.2, T04D3.5, T04D3.8, T04F3.1, T04F3.3, T04F3.4, T04F3.5, T04F8.2, T04F8.3, T04F8.7, T04F8.8, T04F8.9, T04G9.4, T04G9.7, T04H1.5, T05A1.5, T05A10.6, T05A12.4,
T05A12.6, T05A7.1, T05A7.11, T05A7.7, T05A8.1, T05A8.2, T05A8.8, T05B11.7, T05B4.10, T05B4.12, T05B4.8, T05B4.9, T05B9.2, T05C1.1, T05C1.2, T05C1.5, T05C12.1, T05C12.11, T05C12.15, T05C12.8, T05C3.2, T05C3.6, T05D4.2, T05D4.5, T05E12.3,
T05E12.6, T05E12.8, T05E12.9, T05E7.4, T05F1.11, T05F1.13, T05F1.15, T05F1.2, T05F1.4, T05F1.5, T05F1.7, T05F1.8, T05F1.9, T05G5.1, T05G5.4, T05G5.5, T05H10.4, T05H10.8, T05H4.15, T05H4.4, T06A10.106, T06A10.2, T06A4.1, T06C10.3, T06C12.12,
T06C12.14, T06C12.9, T06D10.3, T06D4.2, T06D4.6, T06D8.2, T06D8.9, T06E4.5, T06E4.7, T06E6.1, T06E6.10, T06E6.15, T06E8.2, T06F4.1, T06F4.3, T06G6.3, T06G6.4, T06G6.5, T06G6.6, T06H11.2, T06H11.5, T07A5.1, T07A5.7, T07A9.12, T07A9.15,
T07C12.10, T07C4.12, T07C4.3, T07D1.5, T07D10.1, T07D3.2, T07D3.3, T07D3.4, T07D3.5, T07D3.6, T07D4.2, T07D4.5, T07E3.2, T07E3.3, T07E3.4, T07F10.5, T07F12.1, T07F12.2, T07F12.4, T07F8.1, T07F8.4, T07G12.2, T07G12.8, T07H3.10, T07H3.8,
T07H6.4, T08B1.1, T08B1.4, T08B2.11, T08B2.12, T08B2.15, T08B2.3, T08B2.4, T08B6.1, T08D10.3, T08D10.4, T08D10.5, T08D2.2, T08D2.4, T08D2.5, T08D2.6, T08D2.8, T08E11.1, T08G11.2, T08G11.3, T08G2.2, T08G3.11, T08G3.13, T08G3.6, T08G5.1,
T08G5.15, T08G5.3, T08G5.7, T08G5.8, T08G5.9, T08H10.3, T08H4.2, T09A12.1, T09A5.14, T09A5.15, T09A5.4, T09A5.5, T09B4.2, T09B4.3, T09B4.4, T09B4.5, T09B4.7, T09B4.8, T09B9.1, T09B9.3, T09B9.4, T09B9.5, T09D3.3, T09D3.8, T09D3.9,
T09E11.10, T09E11.12, T09E11.3, T09E11.6, T09E11.9, T09E8.4, T09F3.2, T09F3.4, T09F3.5, T09F5.1, T09F5.10, T09F5.12, T09F5.2, T09F5.20, T10B10.4, T10B10.8, T10B10.9, T10B11.4, T10B11.5, T10B11.6, T10B11.8, T10B5.10, T10B5.2, T10B5.3, T10B5.4,
T10B5.7, T10B5.8, T10B9.14, T10C6.10, T10C6.15, T10C6.16, T10C6.2, T10C6.6, T10C6.7, T10D4.1, T10D4.14, T10D4.15, T10D4.6, T10D4.7, T10E9.1, T10E9.2, T10E9.4, T10E9.5, T10E9.6, T10F2.5, T10G3.1, T10G3.3, T10G3.4, T10H4.4, T10H9.1,
T10H9.8, T11B7.1, T11B7.5, T11F8.1, T11F8.2, T11F8.4, T11F8.5, T11F9.1, T11F9.10, T11F9.14, T11F9.21, T11F9.22, T11F9.7, T11G6.2, T11G6.3, T11G6.4, T11G6.5, T11G6.7, T12A2.3, T12A2.5, T12A7.10, T12A7.6, T12A7.7, T12A7.9, T12B3.2,
T12B3.3, T12B5.14, T12B5.15, T12C9.7, T12D8.10, T12D8.5, T12D8.9, T12E12.6, T12F5.2, T12G3.2, T12G3.4, T12G3.6, T13A10.1, T13A10.2, T13C2.2, T13C2.3, T13C2.7, T13C5.10, T13C5.2, T13C5.3, T13C5.6, T13C5.7, T13C5.9, T13F2.2, T13F2.4,
T13F2.6, T13F3.4, T13F3.6, T13F3.8, T13F3.9, T13G4.4, T13G4.5, T13G4.7, T13H5.1, T13H5.8, T14B1.1, T14B4.1, T14B4.3, T14B4.5, T14B4.8, T14B4.9, T14G10.8, T14G11.1, T14G12.11, T14G12.6, T14G8.2, T14G8.3, T14G8.4, T15B12.1, T15B7.1,
T15B7.10, T15B7.14, T15B7.15, T15B7.17, T15B7.8, T15D6.1, T15D6.11, T15D6.5, T15D6.8, T15D6.9, T15H9.4, T15H9.5, T16A1.4, T16A1.5, T16A9.3, T16A9.5, T16D1.1, T16G1.13, T16G1.2, T16G1.3, T16G1.5, T16G1.6, T16G1.7, T16G12.1, T16G12.10,
T16G12.4, T16G12.6, T16G12.7, T16G12.8, T16G12.9, T16H12.1, T16H12.13, T16H12.2, T16H12.3, T16H12.9, T17A3.12, T17H7.7, T18D3.1, T18D3.5, T18D3.9, T19A5.3, T19A6.1, T19A6.4, T19B10.12, T19B10.2, T19B10.5, T19B4.5, T19C3.2, T19C3.3, T19C3.4,
T19C3.5, T19C3.6, T19C4.1, T19C4.24, T19C4.5, T19C9.10, T19C9.8, T19D12.10, T19D12.2, T19D12.3, T19D12.4, T19D12.5, T19D12.6, T19D12.9, T19D2.3, T19E7.6, T19H12.12, T19H12.2, T19H12.3, T19H5.4, T19H5.6, T19H5.7, T20B12.3, T20B12.4, T20B12.5,
T20B12.7, T20B3.1, T20B5.2, T20B6.1, T20D3.11, T20D3.6, T20D4.10, T20D4.12, T20D4.15, T20D4.16, T20D4.17, T20D4.19, T20D4.20, T20D4.3, T20D4.4, T20D4.7, T20D4.8, T20D4.9, T20F10.2, T20F10.5, T20F5.4, T20F5.6, T20F5.7, T20F5.8, T20F7.1,
T20F7.3, T20F7.5, T20G5.8, T20G5.9, T20H12.1, T20H9.6, T21B10.3, T21B10.4, T21B4.15, T21C12.4, T21C12.8, T21C9.11, T21C9.13, T21D12.12, T21D9.2, T21E3.2, T21E8.4, T21E8.5, T21E8.6, T21E8.7, T21G5.1, T21G5.2, T21H3.1, T21H3.5, T21H8.5,
T22A3.6, T22B11.3, T22B2.1, T22B2.2, T22B2.3, T22B2.5, T22B3.3, T22B7.3, T22B7.4, T22B7.8, T22C1.1, T22C1.11, T22C1.12, T22C1.5, T22C1.6, T22C1.8, T22C1.9, T22C8.1, T22C8.3, T22C8.4, T22C8.6, T22D1.17, T22D1.18, T22D1.5, T22D1.8,
T22E5.6, T22E5.7, T22F3.11, T22F3.12, T22F3.2, T22F3.7, T22F3.8, T22F7.1, T22F7.3, T22F7.5, T22G5.1, T22G5.3, T22H2.4, T23B12.5, T23B3.2, T23B3.5, T23B3.6, T23B5.3, T23B5.4, T23B7.2, T23D5.3, T23D5.8, T23E1.1, T23E1.2, T23E1.3,
T23E7.2, T23F1.3, T23F11.4, T23F2.3, T23F2.5, T23F4.1, T23F4.2, T23F6.2, T23F6.3, T23G11.1, T23G11.10, T23G11.11, T23G11.4, T23G11.7, T23G4.127, T23G4.2, T23G5.3, T23G7.2, T23G7.3, T23H2.3, T24A6.1, T24A6.16, T24A6.17, T24A6.20, T24A6.7,
T24B8.3, T24B8.4, T24B8.7, T24C12.1, T24C12.3, T24C2.3, T24C2.5, T24C4.3, T24C4.5, T24D1.2, T24D1.3, T24D3.2, T24D5.1, T24D5.2, T24D5.3, T24D5.4, T24D8.6, T24E12.1, T24E12.12, T24E12.13, T24E12.2, T24E12.3, T24E12.6, T24F1.4, T24H10.1,
T24H10.4, T24H10.5, T24H7.2, T24H7.8, T25B2.1, T25B2.2, T25B2.3, T25B2.4, T25B6.4, T25B6.5, T25B6.6, T25B9.1, T25B9.11, T25B9.12, T25B9.2, T25B9.3, T25B9.4, T25B9.5, T25B9.6, T25B9.8, T25D1.1, T25D1.2, T25D10.1, T25D3.3, T25D3.4,
T25E12.14, T25E12.16, T25E12.6, T25F10.3, T25G12.1, T25G12.11, T25G12.13, T25G12.2, T25G12.3, T25G12.6, T25G3.1, T25G3.3, T26A5.6, T26A8.4, T26C11.2, T26C11.3, T26C11.4, T26C11.8, T26C12.1, T26C5.2, T26C5.3, T26C5.4, T26E3.10, T26E3.4, T26E3.6,
T26E3.7, T26E3.8, T26E4.10, T26E4.18, T26E4.2, T26E4.3, T26E4.4, T26E4.7, T26E4.9, T26F2.1, T26G10.1, T26G10.3, T26G10.4, T26G10.8, T26G10.9, T26H10.2, T26H5.10, T26H5.11, T26H5.4, T26H5.8, T26H5.9, T26H8.4, T27A1.1, T27A1.2, T27A1.3,
T27A10.5, T27A3.5, T27A3.8, T27A8.2, T27A8.3, T27A8.4, T27A8.5, T27C10.8, T27C5.10, T27C5.12, T27D12.6, T27E4.5, T27E4.7, T27E7.1, T27E7.3, T27E7.4, T27E7.9, T27E9.2, T27F6.1, T27F6.6, T27F6.7, T27F6.8, T27F7.12, T28A11.13, T28A11.16,
T28A11.19, T28A11.2, T28A11.22, T28A11.3, T28A11.4, T28A11.5, T28A11.6, T28A8.2, T28A8.3, T28A8.4, T28A8.5, T28A8.6, T28A8.8, T28B11.1, T28B8.1, T28B8.4, T28C12.1, T28C12.2, T28C12.5, T28C12.6, T28C6.10, T28C6.11, T28C6.3, T28D6.4, T28D6.5,
T28D9.12, T28D9.4, T28F2.1, T28F2.2, T28F3.5, T28F3.8, T28F4.1, T28F4.3, T28F4.4, T28F4.6, T28H10.1, T28H10.2, T28H11.7, T28H11.8, taap-1, tab-1, tac-1, taco-1, tads-1, taf-1, taf-10, taf-11.1, taf-11.2, taf-11.3, taf-12,
taf-13, taf-2, taf-3, taf-4, taf-5, taf-6.1, taf-6.2, taf-7.1, taf-7.2, taf-8, taf-9, tag-10, tag-115, tag-120, tag-123, tag-124, tag-131, tag-151, tag-164, tag-191, tag-196, tag-229, tag-234, tag-243, tag-244,
tag-267, tag-272, tag-280, tag-281, tag-290, tag-293, tag-294, tag-296, tag-297, tag-307, tag-314, tag-322, tag-325, tag-335, tag-342, tag-343, tag-344, tag-353, tag-65, tag-68, tag-72, tag-77, tag-89, tag-96, tag-97,
tald-1, tam-1, tars-1, tasp-1, tass-1, tat-1, tat-2, tat-3, tat-6, tatn-1, tax-2, tax-4, tax-6, tba-2, tba-4, tba-5, tba-6, tba-7, tba-9, tbb-1, tbb-6, tbc-10, tbc-11, tbc-12, tbc-13,
tbc-14, tbc-16, tbc-18, tbc-19, tbc-2, tbc-20, tbc-3, tbc-6, tbc-7, tbc-8, tbc-9, tbca-1, tbcb-1, tbcc-1, tbcd-1, tbce-1, tbck-1, tbg-1, tbh-1, tbp-1, tbx-11, tbx-30, tbx-31, tbx-32, tbx-33,
tbx-36, tbx-37, tbx-38, tbx-39, tbx-42, tbx-43, tbx-7, tbx-8, tbx-9, tcab-1, tcc-1, tceb-3, tcer-1, tcl-2, tctn-1, tdc-1, tdo-2, tdpt-1, tdrd-3, tebp-1, tebp-2, teg-1, teg-4, ten-1, tep-1,
tes-1, test-1, tex-2, tfbm-1, tfg-1, tftc-1, tftc-3, tgn-38, tgs-1, tgt-1, tgt-2, thn-1, thn-2, thn-3, thn-5, thn-6, thoc-2, thoc-3, thoc-7, thum-1, thum-3, tiar-2, tif-1A, tig-2, tig-3,
timm-17B.1, timm-17B.2, timm-23, tin-10, tin-13, tin-44, tin-9.1, tipn-1, tir-1, tkr-1, tkr-2, tlk-1, tln-1, tlp-1, tmbi-4, tmc-1, tmc-2, tmd-2, tmed-10, tmed-12, tmed-13, tmed-3, tmed-4, tmem-107, tmem-120,
tmem-131, tmem-132, tmem-135, tmem-138, tmem-17, tmem-189, tmem-208, tmem-231, tmem-24, tmem-39, tmie-1, tmyb-1, tni-1, tni-3, tni-4, tns-1, tnsl-1, tnt-2, tnt-3, tnt-4, toc-1, toca-2, toe-2, toe-4, tofu-1,
tofu-5, tofu-7, tol-1, tom-1, tomm-20, tomm-40, tomm-7, tomm-70, top-1, top-2, top-3A, top-3B, tor-1, tos-1, tost-1, tph-1, tpi-1, tpk-1, tpp-2, tppp-1, tpra-1, tps-1, tps-2, tpst-1, tpst-2,
tpxl-1, tra-1, tra-2, tra-3, trak-1, tram-1, trap-2, trap-4, trcs-1, trcs-2, trd-1, tre-1, tre-2, tre-3, tre-4, tre-5, tres-1, trf-2, trh-1, trhr-1, tric-1B.1, trim-21, trip-4, trk-1, trm-1,
trm-2A, trm-61A, trmt-10A, trmt-10C.1, trmt-10C.2, trmt-6, trp-2, trp-4, trpa-1, trpa-2, trpl-2, trpl-3, trpl-4, trpl-5, trpp-1, trpp-10, trpp-11, trpp-12, trpp-3, trpp-4, trpp-5, trpp-6, trpp-8, trpp-9, trt-1,
trul-1, trx-1, trx-2, trx-4, trx-5, trxr-2, try-1, try-11, try-12, try-13, try-14, try-15, try-16, try-3, try-4, try-5, try-6, try-7, try-8, try-9, tsct-1, tsct-2, tsen-34, tsen-54, tsfm-1,
tsg-101, tsn-1, tsp-11, tsp-12, tsp-13, tsp-15, tsp-17, tsp-18, tsp-19, tsp-2, tsp-20, tsp-21, tsp-3, tsp-5, tsp-7, tsp-8, tsp-9, tspo-1, tsr-1, tsr-2, ttb-1, ttbk-2.1, ttbk-2.2, ttbk-3, ttbk-4,
ttbk-5, ttbk-7, ttbk-8.1, ttbk-8.2, ttc-1, ttc-17, ttc-36, ttc-37, ttc-39B, ttc-4, ttc-5, ttc-7, tth-1, ttll-11, ttll-12, ttll-15, ttll-4, ttll-5, ttll-9, ttm-1, ttm-5, ttn-1, ttr-1, ttr-11, ttr-13,
ttr-14, ttr-15, ttr-16, ttr-17, ttr-19, ttr-2, ttr-20, ttr-21, ttr-23, ttr-24, ttr-25, ttr-28, ttr-29, ttr-3, ttr-30, ttr-32, ttr-34, ttr-35, ttr-36, ttr-37, ttr-38, ttr-40, ttr-43, ttr-44, ttr-45,
ttr-46, ttr-47, ttr-48, ttr-49, ttr-5, ttr-50, ttr-51, ttr-53, ttr-54, ttr-55, ttr-56, ttr-57, ttr-59, ttr-6, ttr-7, ttr-8, ttr-9, ttx-7, tub-1, tub-2, tufm-1, tufm-2, tut-2, twf-2, twk-1,
twk-10, twk-11, twk-12, twk-13, twk-14, twk-16, twk-17, twk-18, twk-20, twk-21, twk-22, twk-23, twk-24, twk-26, twk-3, twk-30, twk-31, twk-32, twk-34, twk-35, twk-37, twk-39, twk-4, twk-40, twk-42,
twk-43, twk-44, twk-46, twk-47, twk-48, twk-49, twk-5, twk-7, twk-8, twk-9, txbp-3, txdc-12.2, txdc-15, txdc-17, txdc-9, txl-1, txt-1, txt-11, txt-12, txt-14, txt-18, txt-19, txt-2, txt-3, txt-4,
txt-5, txt-7, txt-8, tyms-1, tyr-1, tyr-2, tyr-3, tyr-4, tyr-5, tyr-6, tyra-2, tyra-3, uad-2, uaf-1, uaf-2, uba-1, uba-5, ubc-1, ubc-12, ubc-14, ubc-16, ubc-17, ubc-18, ubc-19, ubc-20,
ubc-21, ubc-22, ubc-23, ubc-24, ubc-25, ubc-3, ubc-6, ubc-7, ubc-8, ubc-9, ubh-1, ubh-3, ubh-4, ubl-5, ubq-1, ubql-1, ubr-1, ubr-4, ubxn-1, ubxn-2, ubxn-4, ubxn-5, ucp-4, ucr-1, ucr-11,
ucr-2.1, ucr-2.2, ucr-2.3, uda-1, uev-2, ufbp-1, ufc-1, ufd-1, ufd-2, ufd-3, ufl-1, ufm-1, uggt-2, ugt-1, ugt-10, ugt-11, ugt-12, ugt-13, ugt-14, ugt-15, ugt-18, ugt-2, ugt-20, ugt-21, ugt-22,
ugt-23, ugt-24, ugt-25, ugt-26, ugt-28, ugt-29, ugt-3, ugt-30, ugt-31, ugt-32, ugt-33, ugt-34, ugt-35, ugt-36, ugt-37, ugt-38, ugt-39, ugt-4, ugt-40, ugt-42, ugt-43, ugt-44, ugt-45, ugt-46, ugt-47,
ugt-48, ugt-49, ugt-5, ugt-50, ugt-51, ugt-52, ugt-53, ugt-54, ugt-55, ugt-56, ugt-58, ugt-59, ugt-6, ugt-60, ugt-61, ugt-62, ugt-63, ugt-64, ugt-65, ugt-66, ugt-67, ugt-7, ugt-8, ugt-9, ugtp-1
